Organism: Rattus norvegicus
Source: Gene Ontology annotations
Aspect: biological process
Evidence codes: IMP mutant phenotype

Genes annotated directly (2):
- Fcgr2a (Fc gamma receptor 2A): involved in, IMP PMID:16482158
- LOC134481532 (low affinity immunoglobulin gamma Fc region receptor III): involved in, IMP PMID:16482158

Further genes annotated to more specific terms (1):
- RT1-A2 (RT1 class Ia, locus A2)

GO term: regulation of antibody-dependent cellular cytotoxicity
Any process that modulates the frequency, rate, or extent of antibody-dependent cellular cytotoxicity.
Identifier: GO:0001813
Synonyms: regulation of antibody dependent cell death; regulation of antibody dependent cell killing; regulation of antibody-dependent cell death; regulation of antibody-dependent cell killing
Parent terms: is a regulation of type IIa hypersensitivity; is a regulation of leukocyte mediated cytotoxicity
Regulates: regulates antibody-dependent cellular cytotoxicity
Child terms with annotated genes: positive regulation of antibody-dependent cellular cytotoxicity (1)
